# PMC10343815__F5

Organism: Homo sapiens
Source: Harmonizome dataset PFOCR Pathway Figure Associations 2024
Set type: pathway
Association: protein-pathway associations extracted from figures in published literature
Measurement: association by literature curation

Differentially expressed genes in the cAMP metabolic pathway suggested that upregulated genes were dominant in this pathway (Pathway Figure Optical Character Recognition, )

Genes (9):
AMH BAD CFTR GHRL GIP NPY OXT SST VIP

Study: PMC10343815
Link: https://pfocr.wikipathways.org/figures/PMC10343815__F5.html
